Bosch-Boonstra-Schaaf optic atrophy syndrome
Xenopus laevis, Alliance of Genome Resources disease annotations

A syndrome characterized by delayed development, moderate intellectual disability, and optic atrophy that has material basis in heterozygous mutation in the NR2F1 gene on chromosome 5q15.

Identifier: DOID:0112226
Synonyms: BBSOAS; NR2F1-RELATED CONDITION; NR2F1-RELATED DISORDERS; optic atrophy-intellectual disability syndrome
Parent terms: is a autosomal dominant disease; is a syndromic intellectual disability; is a syndrome; is a Hereditary Optic Atrophies; is a Developmental Disabilities
Evidence codes: IEA electronic annotation

Associated genes (2):
- nr2f1.L (nuclear receptor subfamily 2 group F member 1 L homeolog): implicated via orthology, IEA based on NR2F1 (Hsa)
- nr2f1.S (nuclear receptor subfamily 2 group F member 1 S homeolog): implicated via orthology, IEA based on NR2F1 (Hsa)
